microRNA set: Tuberculosis
Species: Mus musculus
Database: miEAA, KEGG mature

microRNAs (253):
mmu-miR-150-5p, mmu-miR-434-3p, mmu-miR-466h-3p, mmu-miR-125b-5p, mmu-miR-3082-3p, mmu-miR-3473c, mmu-miR-451a, mmu-miR-1896, mmu-miR-541-5p, mmu-miR-196a-5p, mmu-miR-29b-2-5p, mmu-miR-3473d, mmu-miR-302d-3p, mmu-miR-466h-5p, mmu-miR-134-5p, mmu-miR-290a-5p, mmu-miR-351-5p, mmu-miR-29c-3p, mmu-miR-466a-3p, mmu-miR-342-5p, mmu-miR-98-5p, mmu-miR-199a-5p, mmu-miR-1195, mmu-miR-679-5p, mmu-miR-29b-1-5p,
mmu-miR-669m-5p, mmu-miR-294-3p, mmu-miR-129-2-3p, mmu-miR-27a-5p, mmu-miR-148b-3p, mmu-miR-129-5p, mmu-miR-425-5p, mmu-miR-141-3p, mmu-miR-93-5p, mmu-miR-335-3p, mmu-miR-669m-3p, mmu-miR-182-5p, mmu-miR-5135, mmu-miR-10a-3p, mmu-miR-669f-3p, mmu-miR-465a-5p, mmu-miR-362-3p, mmu-miR-155-5p, mmu-miR-698-3p, mmu-miR-344e-3p, mmu-miR-339-5p, mmu-miR-3102-3p, mmu-miR-3082-5p, mmu-miR-466e-5p, mmu-miR-3471,
mmu-miR-466l-3p, mmu-miR-467f, mmu-miR-374b-5p, mmu-miR-6920-5p, mmu-miR-1969, mmu-miR-741-3p, mmu-miR-301b-3p, mmu-miR-127-3p, mmu-miR-511-5p, mmu-miR-20b-5p, mmu-miR-2136, mmu-miR-466i-5p, mmu-miR-3062-5p, mmu-miR-292a-5p, mmu-miR-466j, mmu-miR-291b-3p, mmu-let-7i-5p, mmu-miR-1a-3p, mmu-miR-882, mmu-miR-204-5p, mmu-miR-466f-3p, mmu-miR-381-3p, mmu-miR-466m-3p, mmu-miR-466d-5p, mmu-miR-466l-5p,
mmu-miR-297c-5p, mmu-miR-3105-3p, mmu-miR-34a-5p, mmu-miR-3085-3p, mmu-miR-142a-3p, mmu-miR-10a-5p, mmu-miR-16-5p, mmu-miR-329-3p, mmu-miR-410-3p, mmu-miR-7b-5p, mmu-miR-136-5p, mmu-miR-200a-3p, mmu-miR-101a-3p, mmu-miR-19a-3p, mmu-miR-3089-5p, mmu-miR-378a-3p, mmu-miR-342-3p, mmu-miR-3075-5p, mmu-miR-143-3p, mmu-miR-466m-5p, mmu-miR-466c-3p, mmu-miR-23b-3p, mmu-miR-674-5p, mmu-miR-193b-3p, mmu-miR-302a-3p,
mmu-miR-146a-5p, mmu-miR-344d-3p, mmu-miR-214-3p, mmu-miR-296-3p, mmu-miR-17-5p, mmu-miR-466e-3p, mmu-miR-105, mmu-miR-495-3p, mmu-miR-132-3p, mmu-miR-467a-5p, mmu-miR-448-5p, mmu-miR-144-3p, mmu-miR-3087-3p, mmu-miR-152-3p, mmu-miR-539-3p, mmu-miR-433-3p, mmu-miR-361-5p, mmu-miR-876-5p, mmu-miR-503-5p, mmu-miR-3110-5p, mmu-miR-466a-5p, mmu-miR-709, mmu-miR-291a-3p, mmu-miR-466g, mmu-miR-466p-5p,
mmu-miR-429-3p, mmu-miR-292a-3p, mmu-miR-497a-5p, mmu-miR-466o-3p, mmu-miR-376c-3p, mmu-miR-324-3p, mmu-miR-343, mmu-miR-466n-3p, mmu-miR-466d-3p, mmu-miR-122-5p, mmu-miR-219a-5p, mmu-miR-133a-3p, mmu-miR-20a-5p, mmu-miR-3098-3p, mmu-miR-19b-3p, mmu-miR-1187, mmu-miR-193a-3p, mmu-miR-129-1-3p, mmu-miR-876-3p, mmu-miR-450b-5p, mmu-miR-669c-3p, mmu-miR-203-3p, mmu-miR-207, mmu-miR-706, mmu-miR-590-3p,
mmu-miR-302b-3p, mmu-miR-290a-3p, mmu-miR-465b-5p, mmu-miR-295-3p, mmu-miR-223-3p, mmu-miR-200b-3p, mmu-miR-124-3p, mmu-miR-15a-5p, mmu-miR-320-3p, mmu-miR-511-3p, mmu-miR-380-3p, mmu-miR-877-5p, mmu-miR-297b-3p, mmu-miR-431-5p, mmu-miR-362-5p, mmu-miR-499-5p, mmu-miR-30e-5p, mmu-miR-210-3p, mmu-miR-367-3p, mmu-miR-466n-5p, mmu-miR-7a-5p, mmu-miR-1b-5p, mmu-miR-3470a, mmu-miR-466b-3p, mmu-miR-190a-5p,
mmu-miR-181b-5p, mmu-miR-489-3p, mmu-miR-1198-5p, mmu-miR-145a-5p, mmu-miR-3572-3p, mmu-miR-26a-5p, mmu-miR-1199-5p, mmu-miR-3064-5p, mmu-miR-377-3p, mmu-miR-3473a, mmu-miR-363-5p, mmu-miR-468-3p, mmu-miR-7017-5p, mmu-miR-106a-5p, mmu-miR-146a-3p, mmu-miR-5124a, mmu-miR-3095-5p, mmu-miR-27a-3p, mmu-miR-466q, mmu-miR-297b-5p, mmu-miR-410-5p, mmu-miR-130b-3p, mmu-miR-9-5p, mmu-miR-5125, mmu-miR-195a-5p,
mmu-miR-466p-3p, mmu-miR-126a-5p, mmu-miR-875-5p, mmu-miR-449a-5p, mmu-miR-181a-5p, mmu-miR-148a-3p, mmu-miR-23a-3p, mmu-miR-544-5p, mmu-let-7e-5p, mmu-miR-3097-5p, mmu-miR-465c-5p, mmu-miR-200c-3p, mmu-miR-5119, mmu-miR-675-3p, mmu-miR-5127, mmu-miR-297a-5p, mmu-miR-467g, mmu-miR-140-5p, mmu-miR-3074-5p, mmu-miR-1192, mmu-miR-196b-5p, mmu-miR-199a-3p, mmu-miR-10b-5p, mmu-miR-92a-2-5p, mmu-miR-665-3p,
mmu-miR-1188-5p, mmu-miR-31-5p, mmu-miR-466i-3p, mmu-miR-106b-5p, mmu-miR-323-5p, mmu-miR-146b-5p, mmu-miR-669e-5p, mmu-miR-717, mmu-miR-24-3p, mmu-miR-466k, mmu-miR-298-5p, mmu-miR-340-5p, mmu-miR-3079-5p, mmu-miR-1955-3p, mmu-miR-758-3p, mmu-miR-185-5p, mmu-miR-34b-5p, mmu-miR-1904, mmu-miR-3097-3p, mmu-miR-5627-5p, mmu-miR-125a-5p, mmu-miR-509-5p, mmu-miR-375-3p, mmu-miR-546, mmu-let-7b-5p,
mmu-miR-149-5p, mmu-miR-29b-3p, mmu-miR-804
